Organism: Mus musculus
Source: Mouse Genome Informatics, Mammalian Phenotype annotations of single-gene genotypes

Genes whose perturbation gives this phenotype (2):
- C2cd5 (C2 calcium-dependent domain containing 5): C2cd5<Gt(IST12020E4)Tigm>/C2cd5<Gt(IST12020E4)Tigm> PMID:29378832
- Thra (thyroid hormone receptor alpha): Thra<tm1Syc>/Thra<+> PMID:15304375

Phenotype: decreased cardiac muscle cell glucose uptake
reduced ability of the cells of the heart muscle to take in glucose
Identifier: MP:0030020
Synonyms: decreased heart cell glucose uptake; impaired cardiac cell glucose uptake; impaired heart cell glucose uptake; reduced cardiac cell glucose uptake; reduced heart cell glucose uptake
Parent terms: is a abnormal cardiac muscle cell glucose uptake; is a decreased muscle cell glucose uptake
